Ncoa5 (nuclear receptor coactivator 5)
Mus musculus, RegNetwork

Targets (1):
- Khdrbs1 (KH domain containing, RNA binding, signal transduction associated 1)
